# arachidonate 12(S)-lipoxygenase activity

Organism: Homo sapiens
Source: Gene Ontology annotations
Aspect: molecular function
Evidence codes: EXP inferred from experiment; IBA biological aspect of ancestor; IDA direct assay; IEA electronic annotation; IMP mutant phenotype

Catalysis of the reaction: arachidonate + O2 = (5Z,8Z,10E,12S,14Z)-12-hydroperoxyicosa-5,8,10,14-tetraenoate.

Genes annotated directly (4):
- ALOX12 (arachidonate 12-lipoxygenase, 12S type): enables, IDA PMID:17493578; IDA PMID:18311922; IDA PMID:1851637; IDA PMID:2217179; 7 more
- ALOX12B (arachidonate 12-lipoxygenase, 12R type): enables, IMP PMID:15629692; IBA; IEA
- ALOX15 (arachidonate 15-lipoxygenase): enables, IDA PMID:1944593; IEA; IBA
- ALOX5 (arachidonate 5-lipoxygenase): enables, EXP PMID:23246375; IEA

Identifier: GO:0004052
Parent terms: is a oxidoreductase activity, acting on single donors with incorporation of molecular oxygen, incorporation of two atoms of oxygen
